Acetylcholine Neurotransmitter Release Cycle
Homo sapiens, Harmonizome dataset Reactome Pathways 2014

Link: http://www.reactome.org/PathwayBrowser/#/R-HSA-264642
Set type: pathway

Genes (17):
- CHAT (choline O-acetyltransferase)
- CPLX1 (complexin 1)
- PPFIA1 (PPFI scaffold protein A1)
- PPFIA2 (PPFI scaffold protein A2)
- PPFIA3 (PPFI scaffold protein A3)
- PPFIA4 (PPFI scaffold protein A4)
- RAB3A (RAB3A, member RAS oncogene family)
- RIMS1 (regulating synaptic membrane exocytosis 1)
- SLC18A3 (solute carrier family 18 member A3)
- SLC5A7 (solute carrier family 5 member 7)
- SNAP25 (synaptosome associated protein 25)
- STX1A (syntaxin 1A)
- STXBP1 (syntaxin binding protein 1)
- SYT1 (synaptotagmin 1)
- TSPOAP1 (TSPO associated protein 1)
- UNC13B (unc-13 homolog B)
- VAMP2 (vesicle associated membrane protein 2)
